# Endothelial cell, Bone marrow

Organism: Mus musculus
Source: CellMarker 2.0
Tissue: Bone marrow
Condition: normal

Marker genes (5):
- Cdh5 (cadherin 5): experiment (PMID 31291568)
- Emcn (endomucin): experiment (PMID 32286228)
- Erg (ETS transcription factor): experiment (PMID 32921258)
- Flt1 (FMS-like tyrosine kinase 1): experiment (PMID 32286228)
- Pecam1 (platelet/endothelial cell adhesion molecule 1): experiment (PMID 33298886)

Cell Ontology: CL:0000115
Papers: Mapping Distinct Bone Marrow Niche Populations and Their Differentiation Paths. Cell reports 2019 (PMID 31291568) | Single cell transcriptomics identifies a unique adipose lineage cell population that regulates bone marrow environment. eLife 2020 (PMID 32286228) | Sox17 Controls Emergence and Remodeling of Nestin-Expressing Coronary Vessels. Circulation research 2020 (PMID 32921258) | Characterization and generation of human definitive multipotent hematopoietic stem/progenitor cells. Cell discovery 2020 (PMID 33298886)
